Organism: Drosophila melanogaster
Source: Gene Ontology annotations
Aspect: biological process
Evidence codes: IEA electronic annotation; IMP mutant phenotype

Genes annotated directly (8):
- Ube3a (Ubiquitin protein ligase E3A): involved in, IMP PMID:18996915
- Rel (Relish): involved in, IMP PMID:18000549
- dl (dorsal): involved in, IMP PMID:18000549; IEA
- egh (egghead): involved in, IMP PMID:22493273
- Dif (Dorsal-related immunity factor): involved in, IMP PMID:18000549; IEA
- Dredd (Death related ced-3/Nedd2-like caspase): involved in, IMP PMID:18000549
- Tollo (tollo): involved in, IMP PMID:18000549
- dila (dilatory): involved in, IMP PMID:21750193

Further genes annotated to more specific terms (2):
fra Trim9

GO term: peripheral nervous system neuron development
The process whose specific outcome is the progression of a neuron whose cell body is located in the peripheral nervous system, from initial commitment of the cell to a neuronal fate, to the fully functional differentiated neuron.
Identifier: GO:0048935
Parent terms: is a neuron development; part of peripheral nervous system neuron differentiation
Child terms with annotated genes: peripheral nervous system neuron axonogenesis (2)
